NOP14 (Homo sapiens): relations recorded in curated interaction databases

NOP14 interacts with AATF (BioGRID) [PMID 31363146]; ACE2 (BioGRID) [PMID 36057605]; ANLN (BioGRID) [PMID 31586073]; APEX1 (BioGRID) [PMID 34079125]; ARID4B (BioGRID) [PMID 35831314]; BMI1 (BioGRID) [PMID 24457600]; BRD4 (BioGRID) [PMID 31239290]; BUD23 (BioGRID) [PMID 35271311]; BYSL (IntAct/BioGRID) [PMID 26186194, 28514442, 33961781, 35271311]; CBX3 (BioGRID) [PMID 34079125]; CBX6 (BioGRID) [PMID 33961781]; CDC14B (IntAct/BioGRID) [PMID 27880917]; CDC5L (BioGRID) [PMID 29395067]; CENPA (BioGRID) [PMID 34079125]; CHCHD1 (BioGRID) [PMID 32877691]; CHD4 (BioGRID) [PMID 28977666]; CIT (BioGRID) [PMID 31586073]; COIL (BioGRID) [PMID 34079125]; CPSF1 (BioGRID) [PMID 29395067]; CSNK2B (BioGRID) [PMID 35271311]; CTLA4 (BioGRID) [PMID 33961781]; DAXX (BioGRID) [PMID 33961781]; DCAF8L2 (BioGRID) [PMID 35487060]; DDRGK1 (BioGRID) [PMID 32807901]; DDX23 (BioGRID) [PMID 34079125].
NOP14 interacts with DDX24 (BioGRID) [PMID 35864588]; DGKG (BioGRID) [PMID 33961781]; DHX37 (BioGRID) [PMID 35271311]; DHX40 (BioGRID) [PMID 34079125]; DNAJC9 (BioGRID) [PMID 33957083]; DOT1L (BioGRID) [PMID 35850772]; DPF2 (BioGRID) [PMID 28533407]; ECPAS (IntAct/BioGRID) [PMID 26496610]; EEF1G (BioGRID) [PMID 35831314]; EIF4A3 (BioGRID) [PMID 29395067]; EMG1 (BioGRID) [PMID 35271311]; EP300 (BioGRID) [PMID 33742100]; ESR1 (IntAct/BioGRID) [PMID 31527615]; ESR2 (BioGRID) [PMID 29509190]; ETV3 (IntAct/BioGRID) [PMID 35140242]; EXOSC10 (BioGRID) [PMID 29395067]; EZH2 (IntAct/BioGRID) [PMID 26496610]; FBL (IntAct/BioGRID) [PMID 29568061, 34079125]; FGFBP1 (BioGRID) [PMID 33961781]; FOXQ1 (IntAct/BioGRID) [PMID 25609649]; FOXS1 (IntAct/BioGRID) [PMID 25609649]; FZR1 (BioGRID) [PMID 33306668]; GLDC (BioGRID) [PMID 34244482]; GPATCH4 (IntAct/BioGRID) [PMID 28514442, 33961781]; H1-1 (IntAct/BioGRID) [PMID 26186194, 28514442, 33961781].
NOP14 interacts with H1-4 (IntAct/BioGRID) [PMID 28514442, 33961781]; H1-7 (BioGRID) [PMID 33961781]; H2AB2 (BioGRID) [PMID 33961781]; H2AB3 (BioGRID) [PMID 33961781]; H2AC11 (BioGRID) [PMID 33961781]; H2AC13 (BioGRID) [PMID 33961781]; H2AC15 (BioGRID) [PMID 33961781]; H2AC16 (BioGRID) [PMID 33961781]; H2AC17 (BioGRID) [PMID 33961781]; H2BC10 (BioGRID) [PMID 34079125]; H2BC4 (BioGRID) [PMID 34079125]; H2BC6 (BioGRID) [PMID 34079125]; H2BC7 (BioGRID) [PMID 34079125]; H2BC8 (BioGRID) [PMID 34079125]; H3-3A (BioGRID) [PMID 36089195]; H3-3B (BioGRID) [PMID 36089195]; H3C1 (BioGRID) [PMID 36089195]; H3C10 (BioGRID) [PMID 36089195]; H3C11 (BioGRID) [PMID 36089195]; H3C12 (BioGRID) [PMID 36089195]; H3C2 (BioGRID) [PMID 36089195]; H3C3 (BioGRID) [PMID 36089195]; H3C4 (BioGRID) [PMID 36089195]; H3C6 (BioGRID) [PMID 36089195]; H3C7 (BioGRID) [PMID 36089195].
NOP14 interacts with H3C8 (BioGRID) [PMID 36089195]; HEXIM1 (BioGRID) [PMID 29845934]; HMGA1 (IntAct/BioGRID) [PMID 30021884]; HMGB1 (BioGRID) [PMID 35831314]; HNRNPC (IntAct/BioGRID) [PMID 30021884]; IFI16 (IntAct/BioGRID) [PMID 25665578]; IPO5 (BioGRID) [PMID 33961781, 35271311]; KIF14 (BioGRID) [PMID 31586073]; KIF23 (BioGRID) [PMID 31586073]; KLF15 (IntAct/BioGRID) [PMID 35140242]; KLF16 (IntAct/BioGRID) [PMID 35140242]; KLF8 (IntAct/BioGRID) [PMID 35140242]; KRR1 (BioGRID) [PMID 33961781]; LIN28A (BioGRID) [PMID 33961781]; LMNB1 (BioGRID) [PMID 35271311]; LRRK2 (IntAct) [PMID 31046837]; LTN1 (BioGRID) [PMID 29540532]; LTV1 (BioGRID) [PMID 35271311]; MALL (BioGRID) [PMID 33961781]; MEN1 (BioGRID) [PMID 35850772]; MMS19 (BioGRID) [PMID 22678362]; MOV10 (BioGRID) [PMID 22658674]; MYC (BioGRID) [PMID 29467282, 35013218, 36424410]; MYCN (BioGRID) [PMID 35013218]; NAP1L4 (BioGRID) [PMID 35831314].
NOP14 interacts with NIFK (BioGRID) [PMID 34079125]; NLE1 (BioGRID) [PMID 37689310]; NOP56 (BioGRID) [PMID 34079125]; NR2C2 (BioGRID) [PMID 30463901]; NUP43 (BioGRID) [PMID 37689310]; NXF1 (BioGRID) [PMID 22658674, 29395067]; OASL (BioGRID) [PMID 33961781]; PARP1 (BioGRID) [PMID 34079125]; PAXIP1 (BioGRID) [PMID 22939629, 22990118]; PHB1 (BioGRID) [PMID 27025967]; PLEKHA4 (BioGRID) [PMID 31091453]; POLR1E (BioGRID) [PMID 34079125]; POLR1G (BioGRID) [PMID 34079125]; PPARG (BioGRID) [PMID 30699358]; PRKN (BioGRID) [PMID 35509820]; PURG (BioGRID) [PMID 33961781]; RAB11A (BioGRID) [PMID 35271311]; RBM19 (BioGRID) [PMID 33961781]; RIGI (BioGRID) [PMID 32513696]; RNF2 (BioGRID) [PMID 24457600]; RNF4 (BioGRID) [PMID 29180619]; RNGTT (BioGRID) [PMID 29395067]; RPL23A (BioGRID) [PMID 33961781]; RPL31 (BioGRID) [PMID 33961781, 34079125]; RPL6 (BioGRID) [PMID 33961781].
NOP14 interacts with RPS11 (BioGRID) [PMID 35271311]; RPS13 (BioGRID) [PMID 33961781]; RPS14 (IntAct/BioGRID) [PMID 28514442]; RPS16 (BioGRID) [PMID 33961781, 35271311]; RPS19 (BioGRID) [PMID 33961781]; RPS24 (BioGRID) [PMID 34079125]; RPS3A (BioGRID) [PMID 33961781]; RPS6 (IntAct/BioGRID) [PMID 29568061, 34079125]; RPSA2 (BioGRID) [PMID 33961781]; RRP1B (IntAct) [PMID 20926688]; RRP8 (IntAct/BioGRID) [PMID 28514442]; RSL1D1 (BioGRID) [PMID 33961781]; S100B (BioGRID) [PMID 33961781]; SEC31A (IntAct/BioGRID) [PMID 28514442, 33961781, 35271311]; SIRT1 (BioGRID) [PMID 23382074]; SIRT7 (BioGRID) [PMID 22586326]; SLX4 (BioGRID) [PMID 37071664]; SLX9 (BioGRID) [PMID 34780483, 35271311]; SMG7 (BioGRID) [PMID 29395067]; SNIP1 (BioGRID) [PMID 30404004]; SNRNP40 (BioGRID) [PMID 37689310]; SNRNP70 (BioGRID) [PMID 29802200]; SOX6 (IntAct/BioGRID) [PMID 35140242]; SRP9 (BioGRID) [PMID 35271311]; SRSF6 (BioGRID) [PMID 33961781].
NOP14 interacts with STAU1 (BioGRID) [PMID 29395067]; STX12 (IntAct/BioGRID) [PMID 26186194, 28514442, 33961781]; STX7 (IntAct/BioGRID) [PMID 26186194, 28514442, 33961781]; STX8 (BioGRID) [PMID 33961781]; SURF6 (BioGRID) [PMID 33961781]; TARDBP (BioGRID) [PMID 20020773]; TIPARP (BioGRID) [PMID 35439318]; TRIM67 (BioGRID) [PMID 36215168]; TSR1 (BioGRID) [PMID 35271311]; TXNIP (BioGRID) [PMID 29378950]; UFL1 (BioGRID) [PMID 32807901]; USP53 (BioGRID) [PMID 35654790]; UTP14A (BioGRID) [PMID 35271311]; UTP4 (BioGRID) [PMID 34079125]; VIRMA (BioGRID) [PMID 29507755]; YBX2 (BioGRID) [PMID 33961781]; ZBTB2 (BioGRID) [PMID 33301849]; ZC3H18 (BioGRID) [PMID 29298432]; ZC3H3 (BioGRID) [PMID 33961781]; ZMYND11 (BioGRID) [PMID 35705031]; ZNF324B (IntAct/BioGRID) [PMID 28514442, 33961781]; ZNF330 (BioGRID) [PMID 34079125]; ZNF346 (BioGRID) [PMID 33961781]; ZNF414 (IntAct/BioGRID) [PMID 28514442, 33961781]; ZNF467 (BioGRID) [PMID 33961781].
NOP14 interacts with ZRANB1 (BioGRID) [PMID 35944360].